# cysteine-type deubiquitinase activity

Organism: Arabidopsis thaliana
Source: Gene Ontology annotations
Aspect: molecular function
Evidence codes: EXP inferred from experiment; IBA biological aspect of ancestor; IDA direct assay; IEA electronic annotation; IMP mutant phenotype; ISS sequence or structural similarity

An thiol-dependent isopeptidase activity that cleaves ubiquitin from a target protein to which it is conjugated.

Genes annotated directly (19):
- UBP4 (ubiquitin-specific protease 4): enables, IDA PMID:9268021; IEA; IBA
- AT5G67170 (SEC-C motif-containing protein / OTU-like cysteine protease family protein): enables, EXP PMID:24659992; IEA; IBA
- UBP3 (ubiquitin-specific protease 3): enables, IDA PMID:9268021; IEA; IBA
- UBP5 (ubiquitin-specific protease 5): enables, IDA PMID:10898935; IEA; IBA
- AT2G38025 (Cysteine proteinases superfamily protein): enables, EXP PMID:24659992; IEA; IBA
- AT1G50670 (OTU-like cysteine protease family protein): enables, EXP PMID:24659992; IEA; IBA
- AT5G03330 (Cysteine proteinases superfamily protein): enables, EXP PMID:24659992; IEA; IBA
- OTLD1 (OTU-like cysteine protease family protein): enables, EXP PMID:21690391; IEA; IBA
- UBP14 (ubiquitin-specific protease 14): enables, IDA PMID:11576424; IDA PMID:19969521; IEA; IBA
- UBP15 (ubiquitin-specific protease 15): enables, IDA PMID:18485060; IEA; IBA
- AT5G04250 (Cysteine proteinases superfamily protein): enables, EXP PMID:24659992; IEA; IBA
- AT3G57810 (Cysteine proteinases superfamily protein): enables, EXP PMID:24659992; IEA; IBA
- UBP13 (ubiquitin-specific protease 13): enables, IDA PMID:28536144; IMP PMID:29339500; IEA; IBA
- UBP27 (ubiquitin-specific protease 27): enables, IDA PMID:24707813; IEA; IBA
- UBP12 (ubiquitin-specific protease 12): enables, IDA PMID:28536144; IMP PMID:29339500; IEA; IBA
- UBP16 (ubiquitin-specific protease 16): enables, IDA PMID:23232097; IEA; IBA
- AT1G28120 (ubiquitin thioesterase otubain-like protein): enables, EXP PMID:24659992; IDA PMID:31491807; IEA; IBA
- UBP2 (ubiquitin-specific protease 2): enables, IMP PMID:11115897; IEA; IBA
- UCH2 (Peptidase C12, ubiquitin carboxyl-terminal hydrolase 1): enables, IDA PMID:17559514; IEA; IBA

Genes annotated directly: enables, IEA; IBA (21):
AT3G54130 JOSL UBP1 UBP10 UBP11 UBP17 UBP18 UBP19 UBP20 UBP21 UBP22 UBP23 UBP24 UBP25 UBP26 UBP6 UBP7 UBP8 UBP9 UCH1 UCH3

Genes annotated directly: enables, IEA (24):
- AT2G27630 (Ubiquitin carboxyl-terminal hydrolase-related protein)
- AT1G65200 (Ubiquitin carboxyl-terminal hydrolase-related protein)
- AT1G65120 (Ubiquitin carboxyl-terminal hydrolase-related protein)
- AT3G47890 (Ubiquitin carboxyl-terminal hydrolase-related protein)
- AT4G22960 (FAM63A-like protein (DUF544))
- AT1G65140 (Ubiquitin carboxyl-terminal hydrolase family protein)
- AT1G65110 (Ubiquitin carboxyl-terminal hydrolase-related protein)
- BRCC36A (Mov34/MPN/PAD-1 family protein)
- AT4G22285 (Ubiquitin C-terminal hydrolases superfamily protein)
- AT1G52450 (Ubiquitin carboxyl-terminal hydrolase-related protein)
- AT5G61940 (Ubiquitin carboxyl-terminal hydrolase-related protein)
- AT1G65170 (Ubiquitin carboxyl-terminal hydrolase family protein)
- AT1G52430 (Ubiquitin carboxyl-terminal hydrolase-related protein)
- AT1G65165 (inactive ubiquitin carboxyl-terminal hydrolase-like protein)
- AT4G22350 (Ubiquitin C-terminal hydrolases superfamily protein)
- AT1G65130 (Ubiquitin carboxyl-terminal hydrolase-related protein)
- AT2G27650 (Ubiquitin carboxyl-terminal hydrolase-related protein)
- AT4G22410 (U4/U6.U5 tri-snRNP-associated-like protein)
- BRCC36B (Mov34/MPN/PAD-1 family protein)
- AT1G43690 (ubiquitin interaction motif-containing protein)
- AT5G61950 (Ubiquitin carboxyl-terminal hydrolase-related protein)
- AT5G51530 (Ubiquitin carboxyl-terminal hydrolase-related protein)
- AT3G47910 (Ubiquitin carboxyl-terminal hydrolase-related protein)
- AT4G11860 (FAM63A-like protein (DUF544))

Genes annotated directly: enables, IEA; ISS; IBA (4):
- AT3G22260 (Cysteine proteinases superfamily protein)
- AT3G62940 (Cysteine proteinases superfamily protein)
- AT2G39320 (Cysteine proteinases superfamily protein)
- AT3G02070 (Cysteine proteinases superfamily protein)

Identifier: GO:0004843
Synonyms: thiol-dependent deubiquitinase; thiol-dependent ubiquitin-specific protease activity; thiol-dependent ubiquitinyl hydrolase activity
Parent terms: is a cysteine-type peptidase activity; is a deubiquitinase activity
Child terms with annotated genes: Met1-linked polyubiquitin deubiquitinase activity (2)
